regulation of protein binding (GO:0043393)
Rattus norvegicus, miEAA, GO Annotations indirect mature

microRNAs (4):
rno-miR-30a-5p, rno-miR-21-5p, rno-miR-195-5p, rno-miR-130b-3p
